Organism: Homo sapiens
Source: miEAA, miRTarBase mature

microRNAs (1):
- hsa-miR-381-3p

microRNA set: CD1C
